protein export from nucleus
Nakaseomyces glabratus CBS 138, Gene Ontology annotations

The directed movement of a protein from the nucleus into the cytoplasm.

Identifier: GO:0006611
Synonyms: protein export from cell nucleus; protein export out of nucleus; protein transport from nucleus to cytoplasm; protein-nucleus export
Parent terms: is a intracellular protein transport; is a nuclear export
Aspect: biological process
Evidence codes: IEA electronic annotation

Genes annotated directly (1):
- CAGL0I01782g: acts upstream of or within, IEA
